Organism: Homo sapiens
Source: Enrichr library Rare Diseases AutoRIF ARCHS4 Predictions
Set type: genes associated with a disease
Resource: https://amp.pharm.mssm.edu/geneshot/

Genes (200):
CNGA4, ZBBX, CFAP161, TSPYL1, RABGAP1L, SPA17, C11orf16, THUMPD1, DNAH3, LRRC10B, TEX9, STK33, CFAP91, CFAP52, ODAD1, ECT2L, UBXN10, CIMAP3, RSPH4A, SMC4, CDK1, DRC1, TSPAN1, KIAA2012, ODAD2,
CFAP157, NEIL3, RO60, MPHOSPH9, LRRC71, CFAP57, CR392000.1, DYNC2H1, RP11-1180F24.1, PLEKHS1, CAPSL, DNALI1, DZIP3, HYDIN, DRC12, CYP4B1, LDLRAD1, CSNK1A1, FHAD1, ESCO2, CFAP221, KCNRG, ARMC3, TMEM190, DNAH9,
CFAP70, SAXO2, SH3BGRL2, SPATA18, DCDC2B, ITGB3BP, DNAH7, RSPH1, GP6, AGBL2, CFAP141, LRRC46, DRC7, TEKT1, DRC3, STMP1, CCDC78, DNAH10, TUBA4B, RP11-467J12.4, FAM216B, CFAP65, SCGB1C1, STOML3, C18orf54,
RP11-578F21.9, DCUN1D1, DNAI1, DNAH2, CEP126, TMEM67, ZMYND10, ROPN1L, AK7, SRSF6, IFT38, BBOF1, CFAP45, SPTA1, BEND2, DNAAF1, VWA3B, KIF15, CFAP46, AKAP19, CCDC17, BARD1, SMIM5, SEC14L3, RSPH14,
TREML1, CCDC146, MIER1, TLK1, MMS22L, PRR29, SPAG6, TUBB1, CYP2F1, VWA3A, C11orf97, PHIP, RP11-569D9.5, CFAP263, CETN2, CIBAR2, LRRC23, NUSAP1, KIF2A, MARCHF10, CIMIP1, ALG10B, PF4V1, TMEM231, DNAJA4,
SNTN, TSPAN19, SPEF1, DCAF16, EFHC1, CDHR3, SPEF2, WFDC6, FOXJ1, CCDC150, APOBEC4, SCGB1A1, FAM81B, RP4-635E18.9, FRMPD2, TTLL9, MPIG6B, MAP3K7CL, CENPE, MORF4L1, DNAH12, CCDC190, FANK1, FAXDC2, ENKUR,
STON2, WDR38, CCDC40, PLEKHG7, RGS18, MFAP3L, PCMTD1, C1orf87, DTHD1, TAL1, TMEM232, SLFN14, TRIM59, CFAP44, MOB1B, PPP1CB, NSUN7, CLXN, EFHC2, AQP10, BTF3L4, TCTN2, FOXC1, CCDC33, AEBP2,
GAS2L2, CROCC2, TPPP3, CC2D2A, DNAH6, WHAMMP2, ABCB10, CD164L2, ADGB, DNAAF3, CFAP100, ACRBP, MS4A8, CHST9, DNAI2, CFAP43, CABP5, SPAG17, ASPM, GP1BA, NWD1, DNAH5, CFAP206, TOGARAM2, PTBP2

Set: VACTERL hydrocephaly
